Organism: Xenopus laevis
Source: Xenbase phenotype annotations

Genes whose perturbation gives this phenotype (2):
- atp6v0c.L (ATPase, H+ transporting, lysosomal 16kDa, V0 subunit c L homeolog): mRNA injection PMID:21761475
- atp6v0c.S (ATPase, H+ transporting, lysosomal 16kDa, V0 subunit c S homeolog): mRNA injection PMID:21761475

Phenotype: abnormally localised inner ear
An abnormally localised inner ear.
Identifier: XPO:0126883
Synonyms: abnormal position of inner ear
